Organism: Homo sapiens
Source: Harmonizome dataset PFOCR Pathway Figure Associations 2024
Set type: pathway
Association: protein-pathway associations extracted from figures in published literature
Measurement: association by literature curation

Genes (14):
BAX, CASP1, CASP3, CASP7, CASP9, CGAS, GSDMD, IRF3, MLKL, NLRP3, RIPK3, TBK1, TNF, ZBP1

Gene list: PMC11195429__F1
cGAS-STING and cell death pathways (Pathway Figure Optical Character Recognition, )
Study: PMC11195429
Link: https://pfocr.wikipathways.org/figures/PMC11195429__F1.html
